# ribosome binding

Organism: Sus scrofa
Source: Gene Ontology annotations
Aspect: molecular function
Evidence codes: IBA biological aspect of ancestor; IEA electronic annotation; ISS sequence or structural similarity

Binding to a ribosome.

Genes annotated directly (10):
- RACK1 (receptor for activated C kinase 1): enables, IEA; ISS; IBA
- NAA10 (N-alpha-acetyltransferase 10, NatA catalytic subunit): contributes to, IEA
- ABCF1 (ATP binding cassette subfamily F member 1): enables, ISS
- TMCO1 (transmembrane and coiled-coil domains 1): enables, ISS
- SRP19 (signal recognition particle 19): contributes to, IEA
- SRP72 (signal recognition particle 72): contributes to, IBA; IEA
- BAG6 (BAG cochaperone 6): enables, IEA; ISS
- RPS21 (ribosomal protein S21): enables, ISS
- NAA15 (N-alpha-acetyltransferase 15, NatA auxiliary subunit): contributes to, IEA
- DNAJC2 (DnaJ heat shock protein family (Hsp40) member C2): enables, IEA; IBA

Genes annotated directly: enables, IEA (34):
LETMD1 EIF2S1 SEC61G EIF5A2 PELO ANG IMPACT FMR1 HSPA5 LETM1 SEC61A2 GEMIN5 SERBP1 EIF2A CCDC47 EIF5A SBDS MAP3K20 LETM2 OLA1 EIF3K YTHDF3 DHX9 MTOR SPCS1
GUF1 IFRD2 UNK LOC100626015 TMEM147 TTC5 PYM1 IGHMBP2 EIF6

Genes annotated directly: enables, IBA (7):
- CPEB2 (cytoplasmic polyadenylation element binding protein 2)
- CPEB3 (cytoplasmic polyadenylation element binding protein 3)
- CPEB4 (cytoplasmic polyadenylation element binding protein 4)
- DAP (death associated protein)
- DAPL1 (death associated protein like 1)
- LOC110258925 (putative GTP-binding protein 6)
- ZNF598 (zinc finger protein 598, E3 ubiquitin ligase)

Genes annotated directly: enables, IBA; IEA (4):
- EEF2 (eukaryotic translation elongation factor 2)
- SEC61A1 (SEC61 translocon subunit alpha 1)
- SHFL (shiftless antiviral inhibitor of ribosomal frameshifting)
- SLFN14 (schlafen family member 14)

Complexes and other annotated entities (1):
- lncRNA (ENSSSCG00035079772.1, ENSSSCG00065031981.1): enables, IEA

Further genes annotated to more specific terms (29):
METTL17 EIF1B ABCE1 TACO1 ERAL1 TMEM223 MTRFR DENR MALSU1 MRRF OXA1L NME1 ZNF574 EIF1 UNG DHX33 DDX3X MPV17L2 LTN1 UQCC5 MTIF3 NMD3 MTRES1 RBM3 NDUFAB1
NEMF USP16 NPM1 PTCD3

Identifier: GO:0043022
Parent terms: is a ribonucleoprotein complex binding
Child terms with annotated genes: ribosomal large subunit binding (15); ribosomal small subunit binding (12); mitochondrial ribosome binding (9)
